Organism: Danio rerio
Source: FishEnrichr library GO Biological Process 2018
Set type: genes annotated to a Gene Ontology biological process

Genes (31):
hand2 gli2a mef2ca vangl2 shha myf5 smarcd3b plekha7a popdc3 popdc2 myod1 tbx5a smo fgf8a popdc1 tcf3a ihhb gata5 nkx2 tbx1 pbx4 shhb mef2cb cxcr4a pbx2
gpc4 cxcl12a dmd six1b obscnb scube2

Gene list: striated muscle cell differentiation (GO:0051146)
